Organism: Danio rerio
Source: Gene Ontology annotations
Aspect: biological process
Evidence codes: IEA electronic annotation

Genes annotated directly (1):
- kcng3: involved in, IEA

Further genes annotated to more specific terms (10):
- kcnip3a
- si:dkey-43k4.5 (si:dkey-43k4.5)
- wnk4a (WNK lysine deficient protein kinase 4a)
- kcnab2b
- kcnip2
- kcnip1b
- wnk3 (WNK lysine deficient protein kinase 3)
- dpp6b (dipeptidyl peptidase like 6b)
- dpp6a (dipeptidyl peptidase like 6a)
- kcnip4b

GO term: regulation of potassium ion transport
Any process that modulates the frequency, rate or extent of the directed movement of potassium ions (K+) into, out of or within a cell, or between cells, by means of some agent such as a transporter or pore.
Identifier: GO:0043266
Synonyms: regulation of K+ transport; regulation of potassium transport
Parent terms: is a regulation of metal ion transport
Regulates: regulates potassium ion transport
Child terms with annotated genes: positive regulation of potassium ion transport (2); regulation of potassium ion transmembrane transport (10)
